monocarboxylic acid metabolic process
Mus musculus, Gene Ontology annotations

The chemical reactions and pathways involving monocarboxylic acids, any organic acid containing one carboxyl (COOH) group or anion (COO-).

Identifier: GO:0032787
Synonyms: monocarboxylate metabolic process; monocarboxylic acid metabolism
Parent terms: is a carboxylic acid metabolic process
Child terms with annotated genes: acetate metabolic process (4); lactate metabolic process (16); pyruvate metabolic process (83); creatine metabolic process (3); fatty acid metabolic process (374); biotin metabolic process (4); bile acid metabolic process (47); glycolate metabolic process (2); pantothenate metabolic process (3); formate metabolic process (3); mandelate metabolic process (1); D-gluconate metabolic process (1); glucuronate metabolic process (6); unsaturated monocarboxylic acid metabolic process (3); kynurenic acid metabolic process (5); penicillin metabolic process (1); retinoic acid metabolic process (40); glyoxylate metabolic process (5); monocarboxylic acid catabolic process (125); monocarboxylic acid biosynthetic process (166)
Aspect: biological process
Further genes annotated only to more specific terms: 542
Evidence codes: IEA electronic annotation; ISO sequence orthology; ISS sequence or structural similarity

Genes annotated directly (5):
- Cyp1a2 (cytochrome P450, family 1, subfamily a, polypeptide 2): involved in, IEA; ISO
- Cyp7b1 (cytochrome P450, family 7, subfamily b, polypeptide 1): involved in, IEA
- Glyat (glycine-N-acyltransferase): involved in, ISS
- Mcat (malonyl CoA:ACP acyltransferase (mitochondrial)): involved in, IEA
- Oxsm (3-oxoacyl-ACP synthase, mitochondrial): involved in, IEA
